# GOBP_POSITIVE_REGULATION_OF_CELL_DIFFERENTIATION

Organism: Homo sapiens
Source: MSigDB 2026.2.Hs, GO biological process

positive regulation of cell differentiation

Members (780):
SLIT2, KDM1A, CEBPB, LRP3, FBXO5, PITHD1, HCLS1, MIR204, EPHB2, SDCBP, BCL11A, FBXW8, MIR519D, TERT, TNFRSF11A, BEND6, KDR, INS, IL23R, NRCAM, AP3B1, RASGRP1, ETV4, SUCO, MYLK3,
TESPA1, PAFAH1B1, BMPR1B, JUP, RARRES2, LILRB4, NFKBIZ, AXIN2, SFRP4, MIR181B1, PLA2G10, RIN2, GATA1, ZBED2, FFAR4, LRP8, CASP8, SH3GL3, ZBTB16, HLA-DRB1, WNT4, ZBTB7B, GDF6, KHDC3L, OPRM1,
IL18, WNT2, MIR181A2, PLXND1, ASCL1, SYK, DISC1, IL5, MIR208A, ABCB10, EEF2K, LRP5, ZNF488, MIR199B, XRCC6, MAPK11, KRT14, SMARCD3, IHH, CSF1, FMR1, HEYL, SMARCD2, STAT3, TGFBR1,
TTBK1, BIN1, AMIGO1, IL10, IL7, ACTN3, PPARGC1B, CD74, LAMC1, FOXP3, RFX3, CCN5, FGF20, PLA2G3, DSG1, DCSTAMP, AAMDC, SYAP1, ADAM8, IL20, DHX36, MICOS10-NBL1, HGF, TLR9, CTH,
AKAP6, NUMB, CXCR4, MIR22, HNRNPU, EZH2, CPNE1, IL4, CCN4, CARM1, EGR2, HLA-G, LAMB1, HIF1AN, MIR106A, ANXA1, VWC2, MMP14, SOX8, RBM4, ZFP36, FOXC1, ACVRL1, EDN1, BMP4,
E2F1, SHOX2, MTCH2, NRG1, NEUROD1, AGER, MIR140, LRRC8A, MAPK14, MAP3K13, RGS14, SCUBE3, SIRT6, HAP1, MESP1, SPRR5, CMKLR1, TRPV2, PA2G4, ROBO1, NEUROD4, SMARCA2, MIR206, ZNF703, NLRP3,
VIM, NAPEPLD, BRINP2, LTA, CCL19, ARRB2, CD36, CSF2, FAXDC2, CALCA, ROBO2, ATRAID, ETS1, SPINT1, MIR137, GDPD5, MIR499A, PKP1, APP, BLOC1S5, MIR21, TAL1, PRMT1, BTK, OLFM1,
PLXNB1, RAP1A, SIX1, CCR1, MIR200C, INPP5D, ARMCX5-GPRASP2, PROC, FOXJ1, IMPACT, TGM2, CLDN5, MIR222, NME2, STAT1, TRPM4, RREB1, ECT2, AGT, TRAK1, MYOD1, RBM24, SART1, MEGF8, SMARCA4,
RAG1, ISLR2, FZD1, TGFB1, BCL6, PARP1, S1PR2, MDM2, TP73, RGCC, CRB2, LMO3, MYOCD, AKT1, F11R, NCOA1, LGALS9, PBRM1, PTN, STAU2, GHR, IGF1, SMARCD1, PIEZO1, BDNF,
TRIM32, WDFY2, SP7, GPR65, SMYD1, AR, GDF2, PCP4, L1CAM, MIR199A1, SS18L1, TWF2, FGF2, MIR125B1, BMP7, ZAP70, PRKCA, SFRP1, EEIG1, DMD, EPO, HOXA11, ACTL6B, BRD2, RCOR1,
KDF1, OBSL1, NTRK2, EVI2B, ACTB, CD24, OXTR, IL23A, CYP26B1, NEUROD2, NFKBID, ALX1, PTPRD, MACF1, LRP2, ZNF365, MIR511, INSM1, DSCAM, ADD1, TSPO, CCN3, BMPR2, BMP10, CDH2,
PTGER1, GLI3, GOLGA4, NOTCH1, FNDC5, TWIST1, BRD7, POU4F1, FXR1, PPARG, VEGFA, ARID2, GATA5, SIRT2, CXCL12, MACROH2A2, PLXNB2, BAD, BRD1, EFEMP2, GLI2, CORO1C, MIR18A, NPTN, PPP1CC,
CX3CR1, SRF, SULT2B1, ID2, CDKL3, TRAF6, LYN, NELL1, BMPR1A, SIN3A, ILK, TBC1D24, ZEB2, MIR142, GDPD2, MACROH2A1, ISLR, CUX1, SHOC2, PRKDC, ATOH1, TNFSF4, CCN1, RHOH, CD86,
FRZB, APOB, SOX13, FOXN1, SH3PXD2B, TENT5A, SMAD7, GLUL, SCIN, FOXO3, ACVR2B, HES1, YAP1, EPHA4, ACVR1, WNT3A, GDF5, KLHL25, ARHGEF2, IL7R, PRKD1, IL2, JAG1, MAPK9, TP63,
EFNA5, MED1, CAPRIN2, KAT2A, ADM, MIR34A, NUDT21, ANKRD27, PPP1R13L, OPA1, MTOR, MIR29B1, SHANK3, LILRB2, DDRGK1, WWTR1, ARID1B, NEDD9, PTPRZ1, LTBP3, PAX2, TAOK3, BNC1, WFDC2, MUSTN1,
ADRA2C, ADRA2B, TNFSF11, SHH, MAG, MPL, IL2RB, SMAD4, IL4R, RUNX1, CYP27B1, IPO7, IL6R, RAB21, CD46, IL13RA1, GATA3, GAS6, VSIR, NTN1, BMP6, CAMK1, BTC, PAX8, RPTOR,
MYF5, BTG1, XBP1, RUNX3, IGFBP3, ATP11A, ANAPC2, RANBP3L, BLOC1S6, DUSP10, ENG, PROM1, TNFRSF1B, CHODL, TM4SF19, ADIG, PNP, POU4F2, PRKCH, HIF1A, HLA-DRA, SHTN1, CBX4, IL6ST, ADIRF,
OVOL2, BRD4, MIR150, DNAI3, KAT5, PLXNC1, TGFBR2, GDF7, MAP3K5, EMP2, PPP3CA, TMEM119, CUX2, FGFR1, IL17A, LEF1, TGFB2, SMARCC2, NKX6-1, PIK3R6, FZD4, NID1, PDPN, PHF10, ADCY10,
LIMK1, MIR17, STAT5B, LPL, OLFM2, TCF15, IL6, CDS1, RUFY3, MYRF, KIT, SULT1E1, VDR, TYROBP, MIR486-1, POR, PRMT5, RAB7B, PRKCI, NGF, RRAS, SFN, TENM4, CR1, CEACAM1,
MYB, MIR99B, ROBO3, NRDC, CDKL5, IL36B, MCUB, TMEM64, HSF1, TCF7L2, PRMT3, IL2RA, NOTCH4, RARA, IL1B, RPS6KA3, IL12B, RHEX, ZEB1, PKDCC, MAPK12, AXL, MEF2C, CLCF1, PLA2G2A,
CTNNB1, ZHX3, SPI1, ALOX15B, ZC3H12A, ASXL2, MEDAG, MME, GPRASP3, MIR146A, PCK1, GLIPR2, MIR133B, NUMA1, CNR2, TNFSF9, GDF10, PPARD, ACTL6A, PAK1, TREM2, GJA1, GDF3, MAPT, KCTD11,
NKAP, TBX5, DDR2, WNT7B, GPC1, QKI, MALT1, NBL1, NR6A1, PF4, FERMT2, TCF4, DPF1, RELN, NEUROG3, PLXNB3, NAP1L1, MIMS2, CDH5, PROX1, SKIL, SMARCC1, ZNF385A, SMAD3, SOX5,
EFNB2, CSRP3, MIR19A, TFE3, DBN1, IL12RB1, CAMK2B, SERPINE2, LAMA1, ZNF219, NOCT, CTNNBIP1, CAPRIN1, MDK, LTF, SERPINE1, ARNT, ACVR1B, IL4I1, PTK2, TESC, GDNF, SPEN, EP300, MAPRE3,
MIR27A, ZFP36L1, CLEC7A, FES, NPNT, MAP1B, CSF3, DAG1, PLA2G5, HSPA1A, MIR185, PLAG1, CBFB, BAIAP2, ANKRD54, ISL1, MMD2, DLX1, SIRT1, NOTCH2, LIF, ASB4, AMBRA1, HOXA5, HOXB4,
PRKCZ, BAMBI, COPS3, VHL, ZNF268, FXR2, PRKG2, HAX1, DCT, NCOA3, FBN2, INHBA, RUNX2, METRNL, TGFB3, PLCB1, WDR62, LMOD3, XKR8, ZNF16, GSK3B, LIG4, SMURF1, SOX12, DPF3,
EDN3, ACIN1, SMAD2, PIAS1, IL1RAPL1, BMAL1, MMD, MIR133A1, TCF3, SNW1, SEMA7A, DSP, CCN2, TNF, MTURN, BMP2, ZFHX3, DLX2, ZNHIT1, CX3CL1, ARID1A, TIAM1, REST, HOXD3, LOXL2,
SERPINF2, MIR210, BCL9L, BRINP3, SOX10, ISG15, GATA2, ZBTB1, LAMA2, RIPOR2, SOCS5, BRINP1, PARP6, TGFB1I1, BOC, SLITRK1, MIR3648-1, GRM5, NRP1, ZFYVE27, CUL7, FADD, SMARCB1, DAB2, LHX1,
MIR19B1, KITLG, SOX4, ZNF335, MYF6, IFITM1, FGF8, IL2RG, DICER1, IFNG, NEURL1, CREB1, FOXM1, NUMBL, NPPC, RASSF10, DKK1, SLC30A1, CD80, HMGB1, GCNT2, MIR424, FZD3, SOX6, TBX20,
SEMA5A, TBX1, CCN6, PIM1, SLC6A6, SERPINF1, VSTM2A, MIR20B, ADNP, MIR1-1, TRIB1, CLCN2, NKX2-5, GFAP, SNAI1, MAML1, ZMIZ1, HSP90AB1, MIR20A, MIR342, ADAM7, AKIRIN1, CD27, TRPC5, ATOH8,
HSPA1B, ACVR2A, KAT7, LAMB2, TRIM16, PCID2, MIR145, SEMA4D, GPER1, TMPRSS12, SMAD5, THPO, NR5A2, HMGB2, VEZF1, NEUROG1, RAPGEF2, KAT8, RHOA, IL13, WNT3, MIR548D1, CREBL2, VNN1, SOCS1,
CD4, MAP6, TMEM100, CD34, MSR1, JAK2, NCKAP1L, SOX9, PTGS2, IL34, AGTR1, S100B, SFRP2, MIR221, SLC7A5, DRD2, RIPK1, SOD2, LRG1, NFKB1, DLK1, METRN, ZC4H2, GDI1, SMARCE1,
RPS6KA1, COL1A1, SOX11, OCSTAMP, MYOG

Exact source: GO:0045597
